Gene list: PAK2
Species: Homo sapiens
Database: Harmonizome dataset PhosphoSitePlus Substrates of Kinases
Description: p21 protein (Cdc42/Rac)-activated kinase 2. The p21 activated kinases (PAK) are critical effectors that link Rho GTPases to cytoskeleton reorganization and nuclear signaling. The PAK proteins are a family of serine/threonine kinases that serve as targets for the small GTP binding proteins, CDC42 and RAC1, and have been implicated in a wide range of biological activities. The protein encoded by this gene is activated by proteolytic cleavage during caspase-mediated apoptosis, and may play a role in regulating the apoptotic events in the dying cell. [provided by RefSeq, Jul 2008] (NCBI Entrez Gene Database, 5062)
Link: http://www.ncbi.nlm.nih.gov/gene/5062
Set type: kinase
Association: substrate-kinase associations from low-throughput or high-throughput phosphoproteomics data
Measurement: association by data aggregation

Genes (13):
- ABL1 (ABL proto-oncogene 1, non-receptor tyrosine kinase)
- CALD1 (caldesmon 1)
- CASP7 (caspase 7)
- EIF4G1 (eukaryotic translation initiation factor 4 gamma 1)
- H4C1 (H4 clustered histone 1)
- JUN (Jun proto-oncogene, AP-1 transcription factor subunit)
- MAPK6 (mitogen-activated protein kinase 6)
- MKNK1 (MAPK interacting serine/threonine kinase 1)
- MYC (MYC proto-oncogene, bHLH transcription factor)
- NF2 (NF2, moesin-ezrin-radixin like (MERLIN) tumor suppressor)
- PAK2 (p21 (RAC1) activated kinase 2)
- PXN (paxillin)
- SMAD2 (SMAD family member 2)
